GO term: structural constituent of postsynapse
Species: Sus scrofa
Database: Gene Ontology annotations
Description: The action of a molecule that contributes to the structural integrity of a postsynapse.
Identifier: GO:0099186
Parent terms: is a structural constituent of synapse
Child terms with annotated genes: structural constituent of postsynaptic specialization (5); structural constituent of postsynaptic actin cytoskeleton (4); structural constituent of postsynaptic intermediate filament cytoskeleton (3)
Aspect: molecular function
Evidence codes: IEA electronic annotation

Genes annotated directly (1):
- SPTBN2 (spectrin beta, non-erythrocytic 2): enables, IEA

Further genes annotated to more specific terms (12):
- NEFH (neurofilament heavy chain)
- ACTBL2 (actin beta like 2)
- INA (internexin neuronal intermediate filament protein alpha)
- ACTB (actin beta)
- ACTE1 (actin epsilon 1)
- MPP2 (MAGUK p55 scaffold protein 2)
- TANC2 (tetratricopeptide repeat, ankyrin repeat and coiled-coil containing 2)
- DLG1 (discs large MAGUK scaffold protein 1)
- DLG2 (discs large MAGUK scaffold protein 2)
- NEFL (neurofilament light chain)
- SHANK1 (SH3 and multiple ankyrin repeat domains 1)
- ACTL8 (actin like 8)
